deoxyribonuclease II activity
Gallus gallus, Gene Ontology annotations

Catalysis of the endonucleolytic cleavage of DNA to nucleoside 3'-phosphates and 3'-phosphooligonucleotide end-products.

Identifier: GO:0004531
Parent terms: is a DNA endonuclease activity, producing 3'-phosphomonoesters
Aspect: molecular function
Evidence codes: IBA biological aspect of ancestor; IEA electronic annotation

Genes annotated directly (1):
- DNASE2B (deoxyribonuclease 2 beta): enables, IEA; IBA
